Organism: Homo sapiens
Source: miEAA, NPInter mature

microRNAs (9):
- hsa-miR-6504-3p
- hsa-miR-106a-3p
- hsa-miR-493-5p
- hsa-miR-876-5p
- hsa-miR-3064-3p
- hsa-miR-211-3p
- hsa-miR-188-3p
- hsa-miR-204-3p
- hsa-miR-149-3p

microRNA set: CTC-295J13.3
